# inhibin binding

Organism: Macaca mulatta
Source: Gene Ontology annotations
Aspect: molecular function
Evidence codes: IEA electronic annotation

Binding to an inhibin monomer, any of the polypeptides that combine to form activin and inhibin dimers.

Genes annotated directly (3):
- ACVR1B (activin A receptor type 1B): enables, IEA
- IGSF1 (immunoglobulin superfamily member 1): enables, IEA
- ACVR2A (activin A receptor type 2A): enables, IEA

Identifier: GO:0034711
Synonyms: inhibin monomer binding
Parent terms: is a protein binding
